Transcription factor: ZNF253 (zinc finger protein 253)
Species: Homo sapiens
Database: ChEA3 tissue library, circulatory
Content: genes co-expressed with the factor in samples of this tissue

Co-expressed genes (300):
ZNF430, VAV1, ZNF571, SPATA1, ZNF345, FAM227B, ZNF85, RHD, NFAM1, AP4S1, MAGEA10, ZNF652, MPP7, SLC9A4, ZNF793, ZKSCAN3, ZNF43, HYCC2, CEP83, HSH2D, QTMAN, ANAPC16, ZNF721, NEK5, AUTS2,
ZNF254, CD226, CFAP97D1, TMEM213, ZNF33A, PLEKHD1, HDIP1, TSLIG2, MLANA, OPRD1, ANKDD1A, BRWD3, KCTD19, ARL11, MS4A2, ZNF101, HERC2P8, ZNF836, ATF7IP2, HERC2P5, SATB1, CFAP74, COX11, METTL4, SYCP2,
DNAH3, DZANK1, ZNF766, FAM221A, NRDE2, IKZF5, FBXO11, TCF23, ZFP82, LEPROTL1, BIN2, FLVCR1, ZNF660, IYD, RO60, ZNF665, AVIL, RNF138, LINS1, ZC3H12D, TRIM13, ZNF486, NRG4, ZNF554, DMAC2L,
BBIP1, TMEM38B, SEC14L5, GLCCI1, PTPN2, RFX3, CCDC144CP, KLHL28, SAG, ZNF383, MS4A6A, A2ML1, SLC25A53, SPIB, SASH3, RP11-153I24.5, PRSS27, ZNF649, ZNF483, YIPF6, MYT1L, MED28, CDH12, NKAP, FOXL2NB,
TDRD6, RASSF6, TMEM145, CHN2, SAR1B, ALOX5, RP11-586D19.1, ZNF713, TSPAN10, STAG3L3, CLNK, PCDHB16, PAPOLG, PLA2G2C, APOBEC3G, RFFL, RNF125, CCDC32, GPR65, KLRC1, ZNF556, FAM227A, CDH7, METTL21A, TMEM71,
FOXP1, DAND5, MRPS17P1, SCIN, CTXND1, ZNF493, TTC33, NANOG, C5AR2, TNRC6B, SYCP3, HLA-DQA1, ITGB2, CYP4F8, CNOT4, HYPK, PPP2R5C, BARX2, CTC-281F24.3, TAS2R4, RPS6KA5, ZNF506, RNFT1, ZNF431, TMEM170A,
PRDM7, PLEKHA3, FAM153CP, KIN, CLEC12A, INAVA, ZNF518A, FGD2, SGK3, TMEM266, TENT5C, JAML, DBT, RP11-217O12.1, HLA-DQB1, BCL11B, TNIP3, ZNF566, GREB1, ZC2HC1A, ZBTB10, ITK, CEACAM4, CACNA1A, SRARP,
FCRL2, FCGR1A, ANXA13, MCF2L2, VWA5B1, GAPT, DCUN1D1, GSAP, ZNF396, SLC15A1, ABHD17B, AS3MT, SMIM31, DBP, INIP, LIN28A, ZNF708, SLA2, NEUROD1, SOS2, CLEC2D, FAM161B, AC010980.2, KIF6, MAS1,
SPN, ZNF682, PYROXD1, DISP2, CPLX4, SDK2, RP11-820K3.3, EMC3-AS1, ZNF542P, PIPOX, CEP85L, FBXO48, RP11-741G21.1, ZNF230, AKNA, ADGRF1, AC007679.4, SPIRE2, ZNF569, GPLD1, SCML4, EVI2A, C12orf76, MIER1, RP11-473P24.2,
LAMTOR3P2, MTND2P12, VASH2, LILRA2, PLG, ZNF891, MTND4P7, FHDC1, C4orf36, RP11-709A23.2, FFAR1, PRXL2C, CD96, SLC27A5, RP11-111M22.2, ERO1B, SNTN, SLFN12L, SLC24A4, PIAS2, GNRHR2, RP11-271C24.3, ARID4A, MYCBPAP, RNF157,
SLC35E3, ZNF774, SSTR2, DGKE, SLC5A5, GIPR, TCAIM, TRAJ32, ZNF829, TRAJ50, KCNJ15, SIGLEC8, FCGR1BP, CYP1A2, RNF180, SOCS4, C16orf54, RC3H1, FAM161A, ZNF107, TUBD1, RASAL1, KIR3DX1, A1CF, IQGAP2,
ZNF10, MTM1, ZNF675, ZNF273, PARP8, MARK2P4, CNGB1, MTPAP, SYK, C2, ABHD13, NCOA1, LAX1, SLC14A2, ABHD18, AC012454.4, PVRIG, CA6, AP1S2, DNAAF1, CD3G, RNF43, CYCSP23, LRRC74B, P2RX7
